Rabies virus Nishigahara RCEH: curated Gene Ontology annotations
Source: UniProt-GOA
Evidence codes: ISS sequence or structural similarity

entry receptor-mediated virion attachment to host cell (biological process, GO:0098670)
- G (Glycoprotein): involved in, ISS

fusion of virus membrane with host endosome membrane (biological process, GO:0039654)
- G: involved in, ISS

negative stranded viral RNA replication (biological process, GO:0039689)
- L (Large structural protein): involved in, ISS

host cell cytoplasm (cellular component, GO:0030430)
- L: located in, ISS
- M (Matrix protein): located in, ISS

host cell endomembrane system (cellular component, GO:0033645)
- M: located in, ISS

viral membrane (cellular component, GO:0036338)
- G: located in, ISS

virion membrane (cellular component, GO:0055036)
- M: located in, ISS

GTPase activity (molecular function, GO:0003924)
- L: enables, ISS
